GO term: cellular response to cell-matrix adhesion
Species: Homo sapiens
Database: Gene Ontology annotations
Description: Any process that results in a change in state or activity of a cell (in terms of movement, secretion, enzyme production, gene expression, etc.) as a result of cell-matrix adhesion.
Identifier: GO:0071460
Parent terms: is a cellular response to stimulus
Aspect: biological process
Evidence codes: IEA electronic annotation; IMP mutant phenotype

Genes annotated directly (3):
- GSTP1 (glutathione S-transferase pi 1): involved in, IEA
- CDKN2B (cyclin dependent kinase inhibitor 2B): involved in, IMP (causally upstream of cellular senescence) PMID:17553787
- CDKN1A (cyclin dependent kinase inhibitor 1A): involved in, IMP (causally upstream of cellular senescence) PMID:17553787
